# GOBP_MAINTENANCE_OF_LENS_TRANSPARENCY

Organism: Mus musculus
Source: MSigDB 2026.2.Mm, GO biological process

maintenance of lens transparency

Members (8):
Aldh1a1 Apbb2 Foxc1 Gcnt2 Mip Muc5ac Stk39 Vps13b

Exact source: GO:0036438
